Organism: Caenorhabditis elegans
Source: WormEnrichr library GO Biological Process AutoRIF
Set type: genes linked to the term through PubMed papers that mention both

Genes (41):
nca-2, bus-8, lev-8, cul-6, unc-38, cpi-2, pgp-1, unc-29, daf-2, snf-3, glc-1, egl-19, skn-1, unc-49, acr-16, feh-1, avr-15, unc-13, acr-23, maco-1, nrx-1, abts-1, avr-14, acr-8, ric-8,
unc-50, ric-3, oxi-1, lev-10, glrx-21, cpi-1, slo-1, alfa-1, pde-4, lev-1, unc-77, crh-1, glc-2, unc-63, nlg-1, daf-16

Gene set: response to nematicide (GO:0093002)
